Cell type: Natural killer cell, Blood, Early T-cell progenitor acute lymphoblastic leukemia
Species: Homo sapiens
Database: CellMarker 2.0
Cell Ontology: CL:0000623
Papers: Single-cell RNA-seq reveals developmental plasticity with coexisting oncogenic states and immune evasion programs in ETP-ALL. Blood 2020 (PMID 33227818)
Tissue: Blood
Condition: Early T-cell progenitor acute lymphoblastic leukemia

Marker genes (8):
- GNLY (granulysin): experiment (PMID 33227818)
- GZMA (granzyme A): experiment (PMID 33227818)
- IL2RB (interleukin 2 receptor subunit beta): experiment (PMID 33227818)
- KLRC1 (killer cell lectin like receptor C1): experiment (PMID 33227818)
- KLRD1 (killer cell lectin like receptor D1): experiment (PMID 33227818)
- KLRF1 (killer cell lectin like receptor F1): experiment (PMID 33227818)
- KLRK1 (killer cell lectin like receptor K1): experiment (PMID 33227818)
- NCAM1 (neural cell adhesion molecule 1): experiment (PMID 33227818)
